# UFD1L

Organism: Homo sapiens
Source: Harmonizome dataset Pathway Commons Protein-Protein Interactions
Set type: interacting protein
Association: protein-protein associations from low-throughput or high-throughput protein-protein interaction data
Measurement: association by data aggregation

ubiquitin fusion degradation 1 like (yeast). The protein encoded by this gene forms a complex with two other proteins, nuclear protein localization-4 and valosin-containing protein, and this complex is necessary for the degradation of ubiquitinated proteins. In addition, this complex controls the disassembly of the mitotic spindle and the formation of a closed nuclear envelope after mitosis. Mutations in this gene have been associated with Catch 22 syndrome as well as cardiac and craniofacial defects. Alternative splicing results in multiple transcript variants encoding different isoforms. A related pseudogene has been identified on chromosome 18. [provided by RefSeq, Jun 2009] (NCBI Entrez Gene Database, 7353)

Genes (127):
TIAM2, MASP1, USP13, PLAA, SF3A1, POLR3B, SPRTN, RBM8A, POLA1, EZH2, SMC1A, PDCD4, COPS6, UBL4A, BIRC5, NGFR, ITCH, HUWE1, WDR59, NUP88, POLR3E, IGHM, CUL2, GZMK, PRKD3,
PSMD7, OGDH, SKP2, F13A1, NUP214, UBE3A, POLR3A, ANAPC2, SART1, SELENOS, SF3A3, RAE1, GET4, WDR26, A2M, WDR24, HMOX1, POLR3H, ATE1, PRKD2, UBXN10, FAF2, VCPIP1, HIF1A, SGTA,
TCAF1, PABIR2, TAF1C, CYLD, CACYBP, NSFL1C, WDR20, MAGED4, WDR75, MPST, NUP42, MAP1B, PRIM2, NPLOC4, ERLIN2, UNC45A, UBXN6, UBE2N, UBXN2B, PIK3CA, AMFR, TP53, MIOS, CHM, MYCBP2,
PDE12, KCTD3, PPHLN1, SMC3, BAG6, AGGF1, NUP98, BTRC, POLA2, SMU1, GET3, HSP90B1, ABCC12, SF3A2, NUP93, KCTD10, TJP2, SUZ12, TXLNA, UBXN8, NGLY1, NFKBIA, NEDD8, FAF1, CUL1,
CAV1, SEH1L, SNX1, YOD1, UBXN1, COPS8, NUP62, ADRB2, NUP188, UBXN7, PRIM1, CS, UBXN2A, DIABLO, SEM1, PSMD2, ITPR1, DDX19B, LRRK2, SVIP, NUB1, TJP1, VCP, VPS33B, ASPSCR1,
UBC, ARMC8

Link: http://www.ncbi.nlm.nih.gov/gene/7353
